Organism: Homo sapiens
Source: DSigDB
Evidence: PubChem bioassay activity

Targets (2):
- ALDH1A1 (aldehyde dehydrogenase 1 family member A1): Potency 14.1254 uM
- EHMT2 (euchromatic histone lysine methyltransferase 2): Potency 19.9526 uM

Compound: Hemicholinium
